Gene set: PMC5588926-supp Gad.301937.117 Supplemental Table2.xls-S2 BC-LMSS-UP-Unnamed 1
Species: Homo sapiens
Database: Enrichr library Rummagene signatures
Study: PMC5588926
Set type: gene sets mined from supplementary tables of open-access papers
Resource: https://rummagene.com/

Labelled up (153):
QPCT, EPHA2, STC1, GPC6, CA12, SKIC8, NID1, MRFAP1L1, ROBO1, IDS, HNRNPA0, GOLM1, CD14, EWSR1, ITGA2, RTCB, CTSL, RP2, ADH5, NANS, SRGN, MT2A, ANXA1, SERPINE2, DCTD,
DNASE2, KIFBP, TUBA1A, NONO, SEMA7A, CD59, ATP5F1A, PRKAG1, TSKU, MRFAP1, FERMT2, MMP2, NT5E, PABPC4, LRP1, SH3BGRL, SLC1A5, AGL, AKR1C2, LAMB3, IGFBP4, IGFBPL1, CRIP2, CD9, THBD,
DDX39A, SOD3, COL6A2, VIM, AKR1C3, SERPINF1, FSCN1, SEMA4B, PLIN3, FAM20C, RAB7A, MMP1, STOM, NHERF2, LTBP1, LAMC1, CPVL, SPARC, LAMC2, MT1X, SUPT6H, RECQL, STX7, UNC45A, PSAT1,
TGFBI, FABP5P3, PPP1R12A, DDX5, OSTF1, TNFSF15, TNC, PCSK9, LCP1, PRPF19, CTSB, COL1A1, DOHH, LPXN, MAN2A1, HMCN2, MSRA, ARHGDIB, CTSV, PPIE, CKB, JAG1, UGDH, MTREX, CIAPIN1,
VPS37B, FABP5, AKR1C1, XPOT, ITGA6, STAG2, CYFIP1, TUBB6, POLR2D, FBN1, IQGAP1, TCN2, AARS1, FRAS1, ADGRG1, LAMA4, SMPDL3A, COL7A1, ZNF185, CLSTN3, MGAT5, OTUB2, GDF15, PAPPA, UBL4A,
REEP5, PLAUR, CDH4, PPP1R7, STK10, SLIT2, ASNS, ARF4, LMNB2, TIMP3, CPE, ATP5F1B, CMAS, FEN1, CFH, NEO1, SCPEP1, AKR1C4, CLIC4, COL6A1, PXDN, PSMF1, NPLOC4, DNAJB11, S100A16,
SDCBP, GLRX, GOLGA4
